Relations of Homo sapiens LINC00649 in curated interaction databases, through Pathway Commons

LINC00649 interacts with DDX39A (BioGRID) [PMID 32393512].